# (S)-reticuline biosynthesis

Organism: Homo sapiens
Source: HumanCyc, ConsensusPathDB

Genes (1):
- TYR (tyrosinase)
